Organism: Homo sapiens
Source: Alliance of Genome Resources disease annotations
Evidence codes: IAGP association of genotype and phenotype

Associated genes (1):
- HLA-DQB1 (major histocompatibility complex, class II, DQ beta 1): implicated, IAGP PMID:20843162

Disease: cervical dystonia
A focal dystonia that is characterized by simultaneous contraction of the agonist and antagonist muscles that control the position of the head contracting during dystonic movement which causes the neck to involuntarily turn to the left, right, upwards, and/or downwards.
Identifier: DOID:0050840
Synonyms: intermittent torticollis; Psychogenic Torticollis; Spasmodic Torticollis; Torticollis; wryneck
Parent terms: is a focal dystonia
